Phenotype: abolished protein localization to plasma membrane, with protein mislocalized to cytoplasm, during vegetative growth
Species: Schizosaccharomyces pombe
Database: PomBase single-locus phenotype annotations
Description: A cell phenotype observed in the vegetative growth phase of the life cycle in which the localization of a protein to the plasma membrane is abolished, and the protein is present in the cytoplasm instead.
Identifier: FYPO:0002128
Synonyms: abolished protein localisation to plasma membrane, with protein mislocalised to cytoplasm, during vegetative growth; abolished protein localization in plasma membrane, with protein mislocalized to cytoplasm, during vegetative growth; abolished protein localization to cell membrane, with protein mislocalized to cytoplasm, during vegetative growth; protein localization to plasma membrane abolished, with protein mislocalized to cytoplasm, during vegetative growth
Parent terms: is a protein mislocalized to cytoplasm during vegetative growth; is a abolished protein localization to plasma membrane during vegetative growth

Genes whose perturbation gives this phenotype (22):
- apl2 (AP-1 adaptor complex beta subunit Apl2): apl2delta (deletion, microscopy) PMID:19624755
- apl4 (AP-1 complex subunit gamma): apl4delta (deletion, microscopy) PMID:19624755
- apm1 (AP-1 complex subunit mu): apm1delta (deletion, microscopy) PMID:19624755
- byr2 (MAP kinase kinase kinase Byr2): byr2-delta(88-151) (partial_amino_acid_deletion, Not assayed or wild type, microscopy) PMID:9514947
- ctr4 (Cu(2+) transporter complex subunit Ctr4): ctr4delta (deletion, microscopy) PMID:11274192
- ctr5 (Cu transporter complex subunit Ctr5): ctr5delta (deletion, microscopy) PMID:11274192
- erg2 (C-8 sterol isomerase Erg2): erg2delta (deletion, microscopy) PMID:18310029
- erg4 (C-24(28) sterol reductase Erg4): erg4delta (deletion, microscopy) PMID:18310029
- erg5 (C-22 sterol desaturase Erg5): erg5delta (deletion, microscopy) PMID:18310029
- erg6 (sterol 24-C-methyltransferase Erg6): erg6delta (deletion, microscopy) PMID:18310029
- gtr1 (Gtr1/RagA G protein Gtr1): gtr1delta (deletion, microscopy) PMID:27227887
- gtr2 (RagC/D GTPase Gtr2): gtr2delta (deletion, microscopy) PMID:27227887
- its3 (1-phosphatidylinositol-4-phosphate 5-kinase): its3-1 (amino_acid_mutation, Not assayed or wild type, microscopy) PMID:10950958
- lam2 (guanyl-nucleotide exchange factor Lam2): lam2delta (deletion, microscopy) PMID:27227887
- mac1 (protein Mac1): mac1(181-756) (partial_amino_acid_deletion, Not assayed or wild type, microscopy) PMID:12206652
- npr2 (Npr2/3 complex subunit Npr2): npr2delta (deletion, microscopy) PMID:27227887
- npr3 (Npr2/3 complex subunit Npr3): npr3delta (deletion, microscopy) PMID:27227887
- ras1 (GTPase Ras1): ras1-D38E (amino_acid_mutation, Not assayed or wild type, microscopy) PMID:9514947
- ric1 (Rab-specific(Ryh1/Ypt6) Ric1-Rgp1 guanyl-nucleotide exchange factor subunit Ric1/Sat4): ric1delta (deletion, microscopy) PMID:20623139
- ryh1 (Rab family GTPase Ryh1): ryh1delta (deletion, microscopy) PMID:20623139
- tea4 (tip elongation aberrant protein Tea4): tea4-SH3 (amino_acid_mutation, Not assayed or wild type, microscopy) PMID:21703453; tea4delta (deletion, microscopy) PMID:21703453
- vas2 (AP-1 complex subunit sigma): vas2delta (deletion, microscopy) PMID:19624755
